# axon guidance (GO:0007411)

Organism: Homo sapiens
Source: miEAA, GO Annotations indirect mature

microRNAs (1471):
hsa-miR-7154-3p, hsa-miR-518c-5p, hsa-miR-219b-5p, hsa-miR-6828-3p, hsa-miR-670-3p, hsa-miR-30a-5p, hsa-miR-6830-3p, hsa-miR-5089-5p, hsa-miR-2467-5p, hsa-miR-6852-5p, hsa-miR-4659b-3p, hsa-miR-3927-5p, hsa-miR-6884-5p, hsa-miR-8058, hsa-miR-3650, hsa-miR-1265, hsa-miR-1264, hsa-miR-3170, hsa-miR-567, hsa-miR-140-3p, hsa-miR-32-3p, hsa-miR-133b, hsa-miR-6848-5p, hsa-miR-30e-5p, hsa-miR-4745-5p,
hsa-miR-4475, hsa-miR-3913-3p, hsa-miR-3938, hsa-let-7d-5p, hsa-miR-208b-5p, hsa-miR-513c-3p, hsa-miR-6776-5p, hsa-miR-664a-5p, hsa-miR-4731-3p, hsa-miR-6780a-3p, hsa-miR-370-3p, hsa-miR-6878-5p, hsa-miR-490-5p, hsa-miR-3129-3p, hsa-miR-454-3p, hsa-miR-664b-3p, hsa-miR-922, hsa-miR-382-5p, hsa-miR-4663, hsa-miR-367-3p, hsa-miR-628-5p, hsa-miR-7158-3p, hsa-miR-887-5p, hsa-miR-661, hsa-miR-195-3p,
hsa-miR-6887-3p, hsa-miR-6823-3p, hsa-miR-3175, hsa-miR-1587, hsa-miR-6785-3p, hsa-miR-1914-5p, hsa-miR-183-5p, hsa-miR-624-3p, hsa-miR-6846-3p, hsa-miR-2861, hsa-miR-4793-3p, hsa-miR-4723-3p, hsa-miR-2116-3p, hsa-miR-7844-5p, hsa-miR-548ad-5p, hsa-miR-4645-5p, hsa-miR-4490, hsa-miR-216a-5p, hsa-miR-302a-5p, hsa-miR-6131, hsa-miR-6875-5p, hsa-miR-6805-3p, hsa-miR-1226-5p, hsa-miR-5007-3p, hsa-miR-342-5p,
hsa-miR-8059, hsa-miR-7157-3p, hsa-miR-548y, hsa-miR-377-5p, hsa-miR-580-5p, hsa-miR-129-5p, hsa-miR-548t-3p, hsa-miR-33a-5p, hsa-miR-3151-5p, hsa-miR-1292-3p, hsa-miR-6083, hsa-miR-338-3p, hsa-miR-412-3p, hsa-miR-548aq-5p, hsa-miR-595, hsa-miR-27a-3p, hsa-miR-4690-3p, hsa-miR-4515, hsa-miR-488-3p, hsa-miR-4742-3p, hsa-miR-548w, hsa-miR-6752-5p, hsa-miR-7853-5p, hsa-miR-4655-3p, hsa-miR-200c-3p,
hsa-miR-4478, hsa-miR-146a-5p, hsa-miR-4263, hsa-miR-548ah-5p, hsa-miR-3117-5p, hsa-miR-4711-3p, hsa-miR-142-5p, hsa-miR-7515, hsa-miR-128-3p, hsa-miR-6769a-3p, hsa-miR-548j-3p, hsa-miR-6855-5p, hsa-miR-6757-3p, hsa-miR-4644, hsa-miR-92a-3p, hsa-miR-4666a-3p, hsa-miR-877-3p, hsa-miR-6501-5p, hsa-miR-210-3p, hsa-miR-3190-5p, hsa-miR-320c, hsa-miR-3689b-5p, hsa-miR-3156-3p, hsa-miR-3187-3p, hsa-miR-371a-5p,
hsa-miR-5680, hsa-miR-122b-5p, hsa-miR-17-5p, hsa-miR-1227-5p, hsa-miR-7705, hsa-miR-500a-3p, hsa-miR-511-5p, hsa-miR-302d-3p, hsa-miR-6840-3p, hsa-miR-1271-5p, hsa-miR-30d-5p, hsa-miR-4682, hsa-miR-6507-3p, hsa-miR-892c-3p, hsa-miR-7162-3p, hsa-miR-6799-5p, hsa-miR-6861-5p, hsa-miR-6854-3p, hsa-miR-4439, hsa-miR-609, hsa-miR-6777-5p, hsa-miR-3147, hsa-miR-1200, hsa-miR-8085, hsa-miR-18a-3p,
hsa-miR-5195-3p, hsa-miR-519a-3p, hsa-miR-203b-3p, hsa-miR-8071, hsa-miR-924, hsa-miR-302a-3p, hsa-miR-635, hsa-miR-7851-3p, hsa-miR-6739-5p, hsa-miR-548e-5p, hsa-miR-5694, hsa-miR-4633-3p, hsa-miR-626, hsa-miR-3179, hsa-miR-4668-5p, hsa-miR-5583-5p, hsa-miR-8077, hsa-miR-212-5p, hsa-miR-1269a, hsa-miR-3945, hsa-miR-7157-5p, hsa-miR-18b-5p, hsa-miR-6508-3p, hsa-miR-5011-3p, hsa-miR-6769b-5p,
hsa-miR-769-3p, hsa-miR-4728-3p, hsa-miR-6165, hsa-miR-28-5p, hsa-miR-148b-3p, hsa-miR-3129-5p, hsa-miR-4275, hsa-miR-3191-5p, hsa-miR-6740-5p, hsa-miR-5707, hsa-miR-4798-3p, hsa-miR-520g-3p, hsa-miR-6500-3p, hsa-miR-936, hsa-miR-30b-3p, hsa-miR-3622b-5p, hsa-miR-450b-5p, hsa-miR-7152-3p, hsa-miR-4664-5p, hsa-miR-4745-3p, hsa-miR-1910-3p, hsa-miR-512-5p, hsa-miR-3926, hsa-miR-5088-5p, hsa-miR-6811-3p,
hsa-miR-4271, hsa-miR-3911, hsa-miR-4255, hsa-miR-1224-5p, hsa-miR-2114-3p, hsa-miR-4740-5p, hsa-miR-6887-5p, hsa-miR-381-3p, hsa-miR-4288, hsa-miR-4309, hsa-miR-4493, hsa-miR-4453, hsa-miR-4286, hsa-miR-4443, hsa-miR-33a-3p, hsa-miR-5684, hsa-miR-5692c, hsa-miR-484, hsa-miR-6734-3p, hsa-miR-208a-5p, hsa-miR-656-3p, hsa-miR-483-3p, hsa-miR-330-5p, hsa-miR-4477b, hsa-miR-8485,
hsa-miR-1908-5p, hsa-miR-3646, hsa-miR-4496, hsa-miR-4506, hsa-miR-4464, hsa-miR-93-3p, hsa-miR-3615, hsa-miR-223-5p, hsa-miR-4253, hsa-miR-6885-3p, hsa-miR-367-5p, hsa-miR-6814-5p, hsa-miR-3153, hsa-miR-4257, hsa-miR-3652, hsa-miR-4772-3p, hsa-miR-6878-3p, hsa-miR-6772-3p, hsa-miR-5588-3p, hsa-miR-4765, hsa-miR-130a-3p, hsa-miR-6511b-3p, hsa-miR-548av-5p, hsa-miR-7114-5p, hsa-miR-122-3p,
hsa-miR-185-3p, hsa-miR-296-5p, hsa-miR-7156-3p, hsa-miR-1911-3p, hsa-miR-221-3p, hsa-miR-455-3p, hsa-miR-6809-3p, hsa-miR-221-5p, hsa-miR-3666, hsa-miR-4277, hsa-miR-6742-5p, hsa-miR-642a-3p, hsa-miR-660-3p, hsa-miR-1208, hsa-miR-10a-3p, hsa-miR-579-3p, hsa-miR-519d-3p, hsa-miR-361-3p, hsa-miR-873-3p, hsa-miR-8061, hsa-miR-6737-5p, hsa-miR-4723-5p, hsa-miR-206, hsa-miR-1324, hsa-miR-6791-5p,
hsa-miR-497-3p, hsa-miR-18a-5p, hsa-miR-1272, hsa-miR-5010-5p, hsa-miR-486-5p, hsa-miR-6132, hsa-miR-1275, hsa-miR-4436b-5p, hsa-miR-4696, hsa-miR-6843-3p, hsa-miR-136-3p, hsa-miR-4472, hsa-miR-4756-3p, hsa-miR-188-5p, hsa-miR-3617-3p, hsa-miR-5088-3p, hsa-miR-3682-5p, hsa-miR-5698, hsa-miR-6511a-3p, hsa-miR-1253, hsa-miR-625-5p, hsa-miR-5089-3p, hsa-miR-3189-3p, hsa-miR-6512-5p, hsa-miR-129-2-3p,
hsa-miR-4760-5p, hsa-miR-4797-3p, hsa-miR-372-5p, hsa-miR-326, hsa-miR-6130, hsa-miR-187-5p, hsa-miR-3659, hsa-miR-4635, hsa-miR-204-3p, hsa-miR-30b-5p, hsa-miR-1234-3p, hsa-miR-195-5p, hsa-miR-24-3p, hsa-miR-10b-5p, hsa-miR-6890-3p, hsa-miR-6873-5p, hsa-miR-4279, hsa-miR-1289, hsa-miR-4667-3p, hsa-miR-7113-3p, hsa-miR-6761-5p, hsa-miR-2054, hsa-miR-302c-3p, hsa-miR-3605-5p, hsa-miR-6893-3p,
hsa-miR-6891-3p, hsa-miR-519c-3p, hsa-miR-548o-3p, hsa-miR-5187-3p, hsa-miR-4729, hsa-miR-6073, hsa-miR-4802-5p, hsa-miR-4330, hsa-miR-6086, hsa-miR-147a, hsa-miR-133a-3p, hsa-miR-762, hsa-miR-623, hsa-miR-365a-5p, hsa-miR-6507-5p, hsa-miR-505-5p, hsa-miR-6505-5p, hsa-miR-3185, hsa-miR-548c-5p, hsa-miR-6882-3p, hsa-miR-548as-3p, hsa-miR-6810-3p, hsa-miR-199a-3p, hsa-miR-28-3p, hsa-miR-6762-5p,
hsa-miR-4511, hsa-miR-21-5p, hsa-miR-6752-3p, hsa-miR-5189-5p, hsa-miR-4427, hsa-miR-6726-5p, hsa-miR-6794-3p, hsa-miR-4758-5p, hsa-miR-1277-3p, hsa-miR-548ao-5p, hsa-miR-125a-3p, hsa-miR-186-3p, hsa-miR-503-5p, hsa-miR-548h-5p, hsa-miR-423-5p, hsa-miR-145-5p, hsa-miR-5196-3p, hsa-miR-610, hsa-miR-3182, hsa-miR-93-5p, hsa-miR-519e-5p, hsa-miR-577, hsa-miR-8080, hsa-miR-9-5p, hsa-miR-548am-3p,
hsa-miR-330-3p, hsa-miR-627-5p, hsa-miR-6761-3p, hsa-miR-6890-5p, hsa-miR-8073, hsa-miR-6769b-3p, hsa-miR-1321, hsa-miR-6860, hsa-miR-4775, hsa-miR-501-5p, hsa-miR-128-2-5p, hsa-miR-4701-3p, hsa-miR-6798-5p, hsa-miR-4418, hsa-miR-1251-5p, hsa-miR-548h-3p, hsa-miR-202-5p, hsa-miR-1260a, hsa-miR-95-5p, hsa-miR-493-5p, hsa-miR-581, hsa-miR-6793-5p, hsa-miR-6857-3p, hsa-miR-548v, hsa-miR-6077,
hsa-miR-331-3p, hsa-miR-3680-5p, hsa-miR-466, hsa-miR-1225-5p, hsa-miR-345-3p, hsa-miR-7110-5p, hsa-miR-3188, hsa-miR-633, hsa-miR-1301-3p, hsa-miR-4533, hsa-miR-3145-3p, hsa-miR-450a-2-3p, hsa-miR-302f, hsa-miR-4676-3p, hsa-miR-4302, hsa-miR-6886-3p, hsa-miR-192-5p, hsa-miR-3145-5p, hsa-miR-301b-3p, hsa-miR-6806-3p, hsa-miR-335-5p, hsa-miR-548ab, hsa-miR-122-5p, hsa-miR-3142, hsa-miR-15a-5p,
hsa-miR-196a-3p, hsa-miR-6783-3p, hsa-miR-1237-3p, hsa-miR-670-5p, hsa-miR-190a-3p, hsa-miR-3121-3p, hsa-miR-19a-5p, hsa-miR-6727-3p, hsa-miR-224-5p, hsa-miR-4327, hsa-miR-6824-3p, hsa-miR-6728-5p, hsa-miR-3689a-5p, hsa-miR-6768-5p, hsa-miR-6754-3p, hsa-miR-181a-5p, hsa-miR-134-5p, hsa-miR-5047, hsa-miR-6837-3p, hsa-miR-548ay-5p, hsa-miR-29b-3p, hsa-miR-6847-3p, hsa-miR-548j-5p, hsa-miR-29a-3p, hsa-miR-4477a,
hsa-miR-4537, hsa-miR-4763-3p, hsa-miR-520e-3p, hsa-miR-616-5p, hsa-miR-6499-3p, hsa-miR-5696, hsa-miR-4757-5p, hsa-miR-1178-3p, hsa-miR-5571-5p, hsa-miR-4695-3p, hsa-miR-26b-5p, hsa-miR-6729-5p, hsa-miR-1283, hsa-miR-342-3p, hsa-miR-4538, hsa-miR-449a, hsa-miR-3202, hsa-miR-197-3p, hsa-miR-4666b, hsa-miR-3691-5p, hsa-miR-4270, hsa-miR-3184-5p, hsa-miR-16-5p, hsa-miR-205-5p, hsa-miR-520d-3p,
hsa-miR-20a-5p, hsa-miR-1178-5p, hsa-miR-511-3p, hsa-miR-654-3p, hsa-miR-7109-3p, hsa-miR-3157-5p, hsa-miR-4797-5p, hsa-miR-6511a-5p, hsa-miR-4458, hsa-miR-892a, hsa-miR-1267, hsa-miR-548as-5p, hsa-miR-96-5p, hsa-miR-1260b, hsa-miR-2467-3p, hsa-miR-6815-3p, hsa-miR-605-5p, hsa-miR-6744-3p, hsa-miR-497-5p, hsa-miR-500b-5p, hsa-miR-5699-5p, hsa-miR-141-3p, hsa-miR-143-5p, hsa-miR-135a-5p, hsa-miR-6832-3p,
hsa-miR-6889-5p, hsa-miR-4649-5p, hsa-miR-5003-5p, hsa-miR-192-3p, hsa-miR-4799-5p, hsa-miR-376b-5p, hsa-miR-4508, hsa-miR-3680-3p, hsa-miR-4795-3p, hsa-miR-92b-5p, hsa-miR-6514-5p, hsa-let-7c-5p, hsa-miR-3689b-3p, hsa-miR-6072, hsa-miR-1282, hsa-miR-6088, hsa-miR-548ac, hsa-miR-5572, hsa-miR-548q, hsa-miR-7-5p, hsa-miR-548p, hsa-miR-4722-5p, hsa-miR-4273, hsa-miR-4738-3p, hsa-miR-8054,
hsa-miR-6855-3p, hsa-miR-10b-3p, hsa-miR-6764-5p, hsa-miR-34a-5p, hsa-miR-4713-5p, hsa-miR-4683, hsa-miR-6849-3p, hsa-miR-4505, hsa-miR-216b-3p, hsa-miR-6806-5p, hsa-miR-5587-5p, hsa-miR-5580-3p, hsa-miR-6833-5p, hsa-miR-154-3p, hsa-miR-5010-3p, hsa-miR-6746-5p, hsa-miR-5681a, hsa-miR-548a-5p, hsa-miR-4743-5p, hsa-miR-373-3p, hsa-miR-548o-5p, hsa-miR-4760-3p, hsa-miR-939-3p, hsa-miR-3662, hsa-miR-4749-3p,
hsa-miR-4660, hsa-miR-6849-5p, hsa-miR-619-3p, hsa-miR-6828-5p, hsa-miR-4680-3p, hsa-miR-125b-5p, hsa-miR-425-5p, hsa-miR-3192-5p, hsa-miR-6786-3p, hsa-miR-193a-3p, hsa-miR-3689a-3p, hsa-miR-6747-5p, hsa-miR-153-5p, hsa-miR-655-3p, hsa-miR-3127-3p, hsa-miR-6746-3p, hsa-miR-210-5p, hsa-miR-448, hsa-miR-548x-3p, hsa-miR-3064-3p, hsa-miR-193b-5p, hsa-miR-423-3p, hsa-miR-1296-3p, hsa-miR-767-3p, hsa-miR-6748-5p,
hsa-miR-4301, hsa-miR-642b-3p, hsa-miR-513b-5p, hsa-miR-199b-3p, hsa-miR-450b-3p, hsa-miR-4724-3p, hsa-miR-1179, hsa-miR-5589-5p, hsa-miR-548g-5p, hsa-miR-4266, hsa-miR-744-5p, hsa-miR-8068, hsa-miR-4721, hsa-miR-759, hsa-miR-514a-3p, hsa-miR-1205, hsa-miR-4434, hsa-miR-4488, hsa-miR-30e-3p, hsa-miR-3619-5p, hsa-miR-369-3p, hsa-miR-10a-5p, hsa-miR-4500, hsa-miR-200a-3p, hsa-miR-708-5p,
hsa-miR-3154, hsa-miR-6744-5p, hsa-miR-620, hsa-miR-6504-3p, hsa-miR-214-5p, hsa-miR-6787-5p, hsa-miR-152-3p, hsa-miR-6749-3p, hsa-miR-6845-3p, hsa-miR-505-3p, hsa-let-7i-5p, hsa-miR-889-3p, hsa-miR-138-2-3p, hsa-miR-200b-3p, hsa-miR-6791-3p, hsa-miR-6765-5p, hsa-miR-218-2-3p, hsa-miR-548bb-3p, hsa-miR-3675-3p, hsa-miR-548ax, hsa-miR-4732-3p, hsa-miR-8064, hsa-miR-4727-3p, hsa-miR-379-5p, hsa-miR-557,
hsa-miR-4433b-3p, hsa-miR-193b-3p, hsa-miR-578, hsa-miR-4489, hsa-miR-375-3p, hsa-miR-3606-3p, hsa-miR-7978, hsa-miR-4651, hsa-miR-515-5p, hsa-miR-5692b, hsa-miR-939-5p, hsa-miR-6774-5p, hsa-miR-4433a-3p, hsa-miR-548c-3p, hsa-miR-223-3p, hsa-miR-1233-5p, hsa-miR-5001-3p, hsa-miR-1273h-5p, hsa-miR-6770-5p, hsa-miR-4795-5p, hsa-miR-3177-5p, hsa-miR-580-3p, hsa-miR-98-5p, hsa-miR-7106-3p, hsa-miR-6720-5p,
hsa-miR-25-3p, hsa-miR-921, hsa-miR-6827-3p, hsa-miR-4457, hsa-miR-7849-3p, hsa-miR-7113-5p, hsa-miR-3183, hsa-miR-1470, hsa-miR-4779, hsa-miR-106a-3p, hsa-miR-2355-5p, hsa-miR-107, hsa-miR-4758-3p, hsa-miR-362-3p, hsa-miR-3074-5p, hsa-miR-198, hsa-miR-196b-3p, hsa-miR-498-5p, hsa-miR-548ak, hsa-miR-3667-3p, hsa-let-7e-5p, hsa-miR-135a-3p, hsa-miR-34a-3p, hsa-miR-6842-5p, hsa-miR-6737-3p,
hsa-miR-4709-3p, hsa-miR-6893-5p, hsa-miR-4735-5p, hsa-miR-5591-5p, hsa-miR-613, hsa-miR-19b-1-5p, hsa-miR-32-5p, hsa-miR-6834-3p, hsa-miR-1184, hsa-miR-1262, hsa-miR-3198, hsa-miR-532-3p, hsa-miR-641, hsa-miR-513c-5p, hsa-miR-548av-3p, hsa-miR-4441, hsa-miR-3678-3p, hsa-miR-508-5p, hsa-miR-7111-5p, hsa-miR-500a-5p, hsa-miR-6771-3p, hsa-miR-1250-3p, hsa-miR-6805-5p, hsa-miR-6869-5p, hsa-miR-5688,
hsa-miR-31-5p, hsa-miR-504-3p, hsa-miR-214-3p, hsa-miR-4693-3p, hsa-miR-3942-3p, hsa-miR-320d, hsa-miR-1304-5p, hsa-miR-1237-5p, hsa-miR-6741-3p, hsa-miR-615-3p, hsa-miR-6785-5p, hsa-miR-191-5p, hsa-miR-4676-5p, hsa-miR-3199, hsa-miR-181b-3p, hsa-miR-4659a-3p, hsa-miR-7106-5p, hsa-miR-92a-2-5p, hsa-miR-3681-3p, hsa-miR-548aa, hsa-miR-296-3p, hsa-miR-9-3p, hsa-miR-7-2-3p, hsa-miR-4446-5p, hsa-miR-4645-3p,
hsa-miR-4695-5p, hsa-miR-132-3p, hsa-miR-4524a-5p, hsa-miR-6834-5p, hsa-miR-374a-5p, hsa-miR-4529-5p, hsa-miR-654-5p, hsa-miR-548ap-5p, hsa-miR-5685, hsa-miR-618, hsa-miR-20b-5p, hsa-miR-606, hsa-miR-3928-5p, hsa-miR-363-3p, hsa-miR-4284, hsa-miR-6763-5p, hsa-miR-2278, hsa-miR-4701-5p, hsa-miR-4733-5p, hsa-miR-4697-5p, hsa-miR-7702, hsa-miR-4525, hsa-miR-588, hsa-miR-450a-1-3p, hsa-miR-216b-5p,
hsa-miR-202-3p, hsa-miR-3126-5p, hsa-miR-19a-3p, hsa-miR-1913, hsa-miR-3118, hsa-miR-6722-5p, hsa-miR-516a-3p, hsa-miR-487a-3p, hsa-miR-6857-5p, hsa-miR-5009-5p, hsa-miR-4707-3p, hsa-miR-548n, hsa-miR-548s, hsa-miR-617, hsa-miR-6513-5p, hsa-miR-6778-5p, hsa-miR-4706, hsa-miR-6790-5p, hsa-miR-6867-5p, hsa-miR-142-3p, hsa-miR-548aj-3p, hsa-miR-106a-5p, hsa-miR-4762-3p, hsa-miR-7155-3p, hsa-miR-4643,
hsa-miR-3688-3p, hsa-miR-548ah-3p, hsa-miR-548u, hsa-miR-3611, hsa-miR-126-3p, hsa-miR-21-3p, hsa-miR-4726-5p, hsa-miR-216a-3p, hsa-miR-16-1-3p, hsa-miR-525-5p, hsa-miR-183-3p, hsa-miR-3690, hsa-miR-3977, hsa-miR-4294, hsa-miR-1257, hsa-miR-130b-5p, hsa-miR-550a-5p, hsa-miR-3163, hsa-miR-449c-5p, hsa-miR-6762-3p, hsa-miR-1228-3p, hsa-miR-7107-5p, hsa-miR-6873-3p, hsa-miR-361-5p, hsa-miR-1468-3p,
hsa-miR-374b-5p, hsa-miR-1537-5p, hsa-miR-548aj-5p, hsa-miR-432-3p, hsa-miR-1193, hsa-miR-3937, hsa-miR-3609, hsa-miR-1207-3p, hsa-miR-186-5p, hsa-miR-6081, hsa-miR-5009-3p, hsa-miR-6851-5p, hsa-miR-346, hsa-miR-6779-5p, hsa-miR-30c-1-3p, hsa-miR-4640-3p, hsa-miR-92a-1-5p, hsa-miR-3189-5p, hsa-miR-3174, hsa-miR-644a, hsa-miR-34c-5p, hsa-miR-3681-5p, hsa-miR-6856-5p, hsa-miR-2113, hsa-miR-1255a,
hsa-miR-22-3p, hsa-miR-222-3p, hsa-miR-2682-5p, hsa-miR-154-5p, hsa-miR-526b-3p, hsa-miR-510-5p, hsa-miR-5003-3p, hsa-miR-328-3p, hsa-miR-4747-3p, hsa-miR-5787, hsa-miR-6866-3p, hsa-miR-6781-5p, hsa-miR-3162-3p, hsa-miR-676-5p, hsa-miR-7159-3p, hsa-miR-4793-5p, hsa-miR-219a-2-3p, hsa-miR-106b-5p, hsa-miR-6811-5p, hsa-miR-4504, hsa-miR-4306, hsa-miR-632, hsa-miR-6812-5p, hsa-miR-4717-5p, hsa-miR-324-3p,
hsa-miR-5000-5p, hsa-miR-7-1-3p, hsa-miR-548i, hsa-miR-5690, hsa-miR-365b-5p, hsa-miR-4530, hsa-miR-2110, hsa-miR-6847-5p, hsa-miR-656-5p, hsa-miR-2053, hsa-miR-487b-3p, hsa-miR-320e, hsa-miR-493-3p, hsa-miR-4423-5p, hsa-miR-603, hsa-miR-124-3p, hsa-miR-5006-3p, hsa-miR-520f-5p, hsa-miR-6778-3p, hsa-miR-491-3p, hsa-miR-4677-5p, hsa-miR-548t-5p, hsa-miR-548aw, hsa-miR-6864-3p, hsa-miR-298,
hsa-miR-1236-3p, hsa-miR-339-5p, hsa-miR-1301-5p, hsa-miR-1296-5p, hsa-miR-574-5p, hsa-miR-526b-5p, hsa-miR-4320, hsa-miR-376a-3p, hsa-miR-6876-5p, hsa-miR-4735-3p, hsa-miR-6894-5p, hsa-miR-5582-3p, hsa-miR-7110-3p, hsa-miR-302b-3p, hsa-miR-4670-3p, hsa-miR-6722-3p, hsa-miR-6812-3p, hsa-miR-4632-3p, hsa-miR-6760-5p, hsa-miR-1343-5p, hsa-let-7g-3p, hsa-let-7g-5p, hsa-miR-1270, hsa-miR-320b, hsa-miR-4260,
hsa-miR-4482-3p, hsa-miR-4728-5p, hsa-miR-7153-3p, hsa-miR-4751, hsa-miR-5587-3p, hsa-miR-5693, hsa-miR-1269b, hsa-miR-421, hsa-miR-4471, hsa-miR-8056, hsa-miR-19b-3p, hsa-miR-7161-5p, hsa-miR-4781-5p, hsa-miR-873-5p, hsa-miR-4749-5p, hsa-miR-1468-5p, hsa-miR-374a-3p, hsa-miR-6862-3p, hsa-miR-920, hsa-miR-7703, hsa-miR-449b-3p, hsa-miR-4650-5p, hsa-miR-4307, hsa-miR-521, hsa-miR-6514-3p,
hsa-miR-218-5p, hsa-miR-338-5p, hsa-miR-3192-3p, hsa-miR-4639-3p, hsa-miR-582-5p, hsa-miR-3940-3p, hsa-miR-3689d, hsa-let-7b-5p, hsa-miR-944, hsa-miR-2681-3p, hsa-miR-4789-3p, hsa-miR-4722-3p, hsa-miR-4768-3p, hsa-miR-559, hsa-miR-6772-5p, hsa-miR-6788-5p, hsa-miR-3934-5p, hsa-miR-5100, hsa-miR-4468, hsa-miR-6500-5p, hsa-miR-6817-3p, hsa-miR-3919, hsa-miR-4534, hsa-miR-765, hsa-miR-1255b-2-3p,
hsa-miR-3692-3p, hsa-miR-4763-5p, hsa-miR-126-5p, hsa-miR-4658, hsa-miR-4699-3p, hsa-miR-3165, hsa-miR-103a-2-5p, hsa-miR-4685-3p, hsa-miR-6769a-5p, hsa-miR-1915-5p, hsa-miR-548f-5p, hsa-miR-362-5p, hsa-miR-4674, hsa-miR-374c-5p, hsa-miR-6780a-5p, hsa-miR-6792-3p, hsa-miR-4766-5p, hsa-miR-548b-5p, hsa-miR-4714-3p, hsa-miR-300, hsa-miR-592, hsa-miR-1307-3p, hsa-miR-764, hsa-miR-3672, hsa-miR-6848-3p,
hsa-miR-4640-5p, hsa-miR-181c-5p, hsa-miR-6793-3p, hsa-miR-181b-5p, hsa-miR-6895-5p, hsa-miR-520a-5p, hsa-miR-23a-3p, hsa-miR-4755-3p, hsa-miR-548d-5p, hsa-miR-4756-5p, hsa-miR-451b, hsa-miR-6807-5p, hsa-miR-6876-3p, hsa-miR-2276-3p, hsa-miR-3164, hsa-miR-4755-5p, hsa-miR-6835-3p, hsa-miR-6868-3p, hsa-miR-4252, hsa-miR-1197, hsa-miR-4430, hsa-miR-4325, hsa-miR-6810-5p, hsa-miR-519d-5p, hsa-miR-504-5p,
hsa-miR-340-5p, hsa-miR-1278, hsa-miR-2681-5p, hsa-miR-27b-3p, hsa-miR-6074, hsa-miR-1236-5p, hsa-miR-3934-3p, hsa-miR-323b-3p, hsa-miR-6085, hsa-miR-3158-3p, hsa-miR-4694-5p, hsa-miR-1249-5p, hsa-miR-6511b-5p, hsa-miR-513a-5p, hsa-miR-548k, hsa-miR-634, hsa-miR-495-3p, hsa-miR-410-3p, hsa-let-7f-1-3p, hsa-miR-30d-3p, hsa-miR-4727-5p, hsa-miR-2114-5p, hsa-miR-507, hsa-miR-4267, hsa-miR-424-5p,
hsa-miR-6505-3p, hsa-miR-6846-5p, hsa-miR-3136-5p, hsa-miR-1271-3p, hsa-miR-6871-5p, hsa-miR-6851-3p, hsa-miR-4747-5p, hsa-miR-6880-5p, hsa-miR-449b-5p, hsa-miR-4282, hsa-miR-6797-5p, hsa-miR-6764-3p, hsa-miR-30c-5p, hsa-miR-3135b, hsa-miR-148a-5p, hsa-miR-6809-5p, hsa-miR-6512-3p, hsa-miR-3975, hsa-miR-372-3p, hsa-miR-7977, hsa-miR-1285-3p, hsa-miR-4673, hsa-miR-4261, hsa-miR-6506-5p, hsa-miR-34b-3p,
hsa-miR-4524b-5p, hsa-miR-4649-3p, hsa-miR-3139, hsa-miR-6829-3p, hsa-miR-4436a, hsa-miR-9500, hsa-miR-1287-3p, hsa-miR-3617-5p, hsa-miR-6836-3p, hsa-miR-877-5p, hsa-miR-4452, hsa-miR-519b-3p, hsa-miR-22-5p, hsa-miR-203a-3p, hsa-miR-5011-5p, hsa-miR-6732-5p, hsa-miR-3689e, hsa-miR-4646-5p, hsa-miR-4736, hsa-miR-4638-5p, hsa-miR-509-3p, hsa-miR-544b, hsa-miR-6774-3p, hsa-miR-4691-5p, hsa-miR-5091,
hsa-miR-548d-3p, hsa-miR-4300, hsa-miR-4487, hsa-miR-6738-3p, hsa-miR-17-3p, hsa-miR-3161, hsa-miR-4656, hsa-miR-1294, hsa-miR-196b-5p, hsa-miR-6501-3p, hsa-miR-4319, hsa-miR-5584-5p, hsa-miR-320a-3p, hsa-miR-144-3p, hsa-miR-4264, hsa-miR-5186, hsa-miR-129-1-3p, hsa-miR-211-5p, hsa-miR-6844, hsa-miR-4469, hsa-miR-6502-5p, hsa-miR-130a-5p, hsa-miR-4470, hsa-miR-30a-3p, hsa-miR-6820-5p,
hsa-miR-6134, hsa-miR-4707-5p, hsa-miR-6124, hsa-miR-4268, hsa-miR-29b-1-5p, hsa-miR-619-5p, hsa-miR-6788-3p, hsa-miR-4460, hsa-miR-137-3p, hsa-miR-188-3p, hsa-miR-4762-5p, hsa-miR-509-3-5p, hsa-miR-3180-5p, hsa-miR-30c-2-3p, hsa-miR-1909-3p, hsa-miR-4432, hsa-let-7b-3p, hsa-miR-551b-5p, hsa-miR-3620-5p, hsa-miR-431-5p, hsa-miR-324-5p, hsa-miR-605-3p, hsa-miR-6502-3p, hsa-miR-543, hsa-miR-663a,
hsa-miR-943, hsa-miR-6836-5p, hsa-miR-6127, hsa-miR-527, hsa-miR-6808-5p, hsa-miR-655-5p, hsa-miR-4283, hsa-miR-98-3p, hsa-miR-128-1-5p, hsa-let-7f-5p, hsa-miR-4510, hsa-miR-1238-5p, hsa-miR-3664-3p, hsa-miR-744-3p, hsa-miR-518a-5p, hsa-miR-1911-5p, hsa-miR-1298-5p, hsa-miR-138-5p, hsa-miR-576-3p, hsa-miR-485-3p, hsa-miR-143-3p, hsa-miR-4753-3p, hsa-miR-761, hsa-miR-4328, hsa-miR-4448,
hsa-miR-548au-5p, hsa-miR-3924, hsa-miR-3158-5p, hsa-miR-6129, hsa-miR-3914, hsa-miR-6796-5p, hsa-miR-6869-3p, hsa-miR-6758-5p, hsa-miR-6817-5p, hsa-miR-3612, hsa-miR-4659b-5p, hsa-miR-597-5p, hsa-miR-378a-5p, hsa-miR-4429, hsa-miR-4287, hsa-miR-4796-5p, hsa-miR-637, hsa-miR-4313, hsa-miR-5004-5p, hsa-miR-576-5p, hsa-miR-6818-5p, hsa-miR-15b-5p, hsa-miR-1281, hsa-miR-4733-3p, hsa-miR-1538,
hsa-miR-514b-3p, hsa-miR-8089, hsa-miR-3616-3p, hsa-miR-4700-5p, hsa-miR-6838-5p, hsa-miR-6133, hsa-miR-4778-5p, hsa-miR-4688, hsa-miR-4684-5p, hsa-miR-16-2-3p, hsa-miR-4789-5p, hsa-miR-665, hsa-miR-550a-3-5p, hsa-miR-1305, hsa-miR-3929, hsa-miR-548aq-3p, hsa-miR-3925-3p, hsa-miR-3169, hsa-miR-149-5p, hsa-miR-130b-3p, hsa-miR-503-3p, hsa-miR-4295, hsa-miR-150-5p, hsa-miR-6736-3p, hsa-miR-4486,
hsa-miR-6874-3p, hsa-miR-520c-3p, hsa-miR-3529-3p, hsa-miR-520b-3p, hsa-miR-3714, hsa-miR-4769-3p, hsa-miR-1277-5p, hsa-miR-7156-5p, hsa-miR-548ap-3p, hsa-miR-1207-5p, hsa-miR-6759-5p, hsa-miR-4291, hsa-miR-6892-3p, hsa-miR-646, hsa-miR-5008-3p, hsa-miR-4476, hsa-miR-548m, hsa-miR-3679-3p, hsa-miR-1229-3p, hsa-miR-938, hsa-miR-4446-3p, hsa-miR-3665, hsa-miR-4324, hsa-miR-376c-5p, hsa-miR-490-3p,
hsa-miR-454-5p, hsa-miR-155-5p, hsa-miR-149-3p, hsa-miR-7111-3p, hsa-miR-7855-5p, hsa-miR-1266-3p, hsa-miR-4303, hsa-miR-2909, hsa-miR-199b-5p, hsa-miR-4484, hsa-let-7a-2-3p, hsa-miR-6845-5p, hsa-miR-509-5p, hsa-miR-5189-3p, hsa-miR-433-5p, hsa-miR-589-3p, hsa-miR-139-5p, hsa-miR-575, hsa-miR-4481, hsa-miR-6760-3p, hsa-miR-148a-3p, hsa-miR-642a-5p, hsa-miR-2392, hsa-miR-215-5p, hsa-miR-6731-5p,
hsa-miR-1292-5p, hsa-miR-6795-5p, hsa-miR-485-5p, hsa-miR-4529-3p, hsa-miR-548ae-5p, hsa-miR-4719, hsa-miR-1252-5p, hsa-miR-1915-3p, hsa-miR-5695, hsa-miR-6883-5p, hsa-miR-8082, hsa-miR-4786-5p, hsa-miR-376c-3p, hsa-miR-6790-3p, hsa-miR-6825-5p, hsa-miR-100-3p, hsa-miR-4691-3p, hsa-miR-23c, hsa-miR-6756-3p, hsa-miR-650, hsa-miR-4770, hsa-miR-6821-3p, hsa-miR-6742-3p, hsa-miR-491-5p, hsa-miR-520h,
hsa-miR-4667-5p, hsa-miR-4524b-3p, hsa-miR-1247-3p, hsa-miR-1288-3p, hsa-miR-769-5p, hsa-miR-4447, hsa-miR-4790-3p, hsa-miR-199a-5p, hsa-miR-3124-3p, hsa-miR-5193, hsa-miR-6716-5p, hsa-miR-940, hsa-miR-3150a-3p, hsa-miR-4731-5p, hsa-miR-4748, hsa-miR-329-3p, hsa-miR-570-3p, hsa-miR-1827, hsa-miR-4513, hsa-miR-1227-3p, hsa-miR-514b-5p, hsa-miR-125a-5p, hsa-miR-1238-3p, hsa-miR-6820-3p, hsa-miR-6765-3p,
hsa-miR-4781-3p, hsa-miR-3928-3p, hsa-miR-8084, hsa-miR-6801-3p, hsa-miR-3187-5p, hsa-miR-6826-5p, hsa-miR-1248, hsa-miR-4437, hsa-miR-651-3p, hsa-miR-141-5p, hsa-miR-153-3p, hsa-miR-3190-3p, hsa-miR-4251, hsa-miR-182-5p, hsa-miR-3973, hsa-miR-6754-5p, hsa-miR-297, hsa-miR-204-5p, hsa-miR-6750-5p, hsa-miR-520a-3p, hsa-miR-6780b-5p, hsa-miR-337-3p, hsa-miR-8066, hsa-miR-6822-5p, hsa-miR-5703,
hsa-miR-483-5p, hsa-miR-148b-5p, hsa-miR-7854-3p, hsa-miR-4310, hsa-miR-5000-3p, hsa-miR-34b-5p, hsa-miR-548am-5p, hsa-miR-1255b-5p, hsa-miR-105-5p, hsa-miR-4726-3p, hsa-miR-6753-5p, hsa-miR-548x-5p, hsa-miR-5586-3p, hsa-miR-513a-3p, hsa-miR-3146, hsa-let-7c-3p, hsa-miR-196a-5p, hsa-miR-5092, hsa-miR-3689c, hsa-miR-6515-3p, hsa-miR-548ar-5p, hsa-miR-3689f, hsa-miR-4665-5p, hsa-miR-6715a-3p, hsa-miR-4316,
hsa-miR-6784-3p, hsa-miR-1245b-5p, hsa-miR-541-3p, hsa-miR-4672, hsa-miR-653-3p, hsa-miR-452-5p, hsa-miR-4254, hsa-miR-19b-2-5p, hsa-miR-4292, hsa-miR-4752, hsa-miR-340-3p, hsa-miR-3200-5p, hsa-miR-664a-3p, hsa-miR-323a-3p, hsa-miR-6787-3p, hsa-miR-4455, hsa-miR-7160-3p, hsa-miR-6739-3p, hsa-miR-222-5p, hsa-miR-301a-3p, hsa-miR-612, hsa-miR-1261, hsa-miR-7847-3p, hsa-miR-7152-5p, hsa-miR-5691,
hsa-miR-6803-3p, hsa-miR-7108-3p, hsa-miR-892c-5p, hsa-miR-4428, hsa-miR-3141, hsa-miR-4778-3p, hsa-miR-6870-5p, hsa-miR-4768-5p, hsa-miR-3613-3p, hsa-miR-7150, hsa-miR-6813-5p, hsa-miR-5584-3p, hsa-miR-3156-5p, hsa-miR-935, hsa-miR-4425, hsa-miR-7155-5p, hsa-miR-4274, hsa-miR-34c-3p, hsa-miR-5197-3p, hsa-miR-26a-5p, hsa-miR-6881-3p, hsa-miR-4725-3p, hsa-miR-766-3p, hsa-miR-548g-3p, hsa-miR-5196-5p,
hsa-miR-4796-3p, hsa-miR-1-3p, hsa-miR-7160-5p, hsa-miR-33b-5p, hsa-miR-548l, hsa-miR-6516-5p, hsa-miR-6883-3p, hsa-miR-3941, hsa-miR-6768-3p, hsa-miR-7852-3p, hsa-miR-1343-3p, hsa-miR-590-3p, hsa-miR-6779-3p, hsa-miR-4524a-3p, hsa-miR-1323, hsa-miR-4435, hsa-miR-4754, hsa-miR-6736-5p, hsa-miR-103a-3p, hsa-miR-1471, hsa-miR-1304-3p, hsa-miR-101-3p, hsa-miR-4512, hsa-miR-4290, hsa-miR-23b-3p,
hsa-miR-539-3p, hsa-miR-627-3p, hsa-miR-512-3p, hsa-miR-3128, hsa-miR-6763-3p, hsa-miR-629-3p, hsa-miR-185-5p, hsa-miR-92b-3p, hsa-miR-5590-3p, hsa-miR-548an, hsa-miR-6733-5p, hsa-miR-8055, hsa-miR-539-5p, hsa-miR-3620-3p, hsa-miR-4739, hsa-miR-4289, hsa-miR-6715b-3p, hsa-let-7a-5p, hsa-miR-151a-3p, hsa-miR-4802-3p, hsa-miR-4659a-5p, hsa-miR-377-3p, hsa-miR-6747-3p, hsa-miR-6862-5p, hsa-miR-4801,
hsa-miR-496, hsa-miR-6867-3p, hsa-miR-3123, hsa-miR-1-5p, hsa-miR-6833-3p, hsa-miR-548az-5p, hsa-miR-4794, hsa-miR-3136-3p, hsa-miR-302e, hsa-let-7a-3p, hsa-miR-548bb-5p, hsa-miR-8052, hsa-miR-548z, hsa-miR-6819-5p, hsa-miR-548ae-3p, hsa-miR-544a, hsa-miR-584-5p, hsa-miR-335-3p, hsa-miR-608, hsa-miR-4516, hsa-miR-2276-5p
